Organism: Saccharomyces cerevisiae S288C
Source: Gene Ontology annotations
Aspect: molecular function
Evidence codes: IEA electronic annotation

Genes annotated directly (1):
- ADI1 (acireductone dioxygenase (Ni2+-requiring)): enables, IEA

GO term: nickel cation binding
Binding to a nickel (Ni) cation.
Identifier: GO:0016151
Synonyms: Ni binding; nickel binding
Parent terms: is a transition metal ion binding
